Compound: CDK6/PIM1-IN-1 (hydrochloride)
Species: Homo sapiens
Database: Probes & Drugs

Targets (11):
- CCNA2 (cyclin A2): biochemical pActivity 5.64
- CCND1 (cyclin D1): biochemical pActivity 8.44
- CCNH (cyclin H): biochemical pActivity 6.41
- CCNT1 (cyclin T1): biochemical pActivity 6.36
- CDK2 (cyclin dependent kinase 2): biochemical pActivity 5.64
- CDK4 (cyclin dependent kinase 4): biochemical pActivity 8.44
- CDK6 (cyclin dependent kinase 6): biochemical pActivity 7.41
- CDK7 (cyclin dependent kinase 7): biochemical pActivity 6.41
- CDK9 (cyclin dependent kinase 9): biochemical pActivity 6.36
- MNAT1 (MNAT1 component of CDK activating kinase): biochemical pActivity 6.41
- PIM3 (Pim-3 proto-oncogene, serine/threonine kinase): biochemical pActivity 7.04
